Organism: Homo sapiens
Source: Enrichr library Tabula Sapiens
Set type: marker genes of a cell type
Resource: https://tabula-sapiens-portal.ds.czbiohub.org/

Genes (99):
- RPS24 (ribosomal protein S24)
- VIM (vimentin)
- HSPA1A (heat shock protein family A (Hsp70) member 1A)
- RPLP1 (ribosomal protein lateral stalk subunit P1)
- IFI27 (interferon alpha inducible protein 27)
- JUN (Jun proto-oncogene, AP-1 transcription factor subunit)
- RPL27A (ribosomal protein L27a)
- RPS3 (ribosomal protein S3)
- RPS14 (ribosomal protein S14)
- TXNIP (thioredoxin interacting protein)
- TM4SF1 (transmembrane 4 L six family member 1)
- RPL29 (ribosomal protein L29)
- FOS (Fos proto-oncogene, AP-1 transcription factor subunit)
- S100A6 (S100 calcium binding protein A6)
- RPL36 (ribosomal protein L36)
- MT-CO2 (mitochondrially encoded cytochrome c oxidase II)
- TPT1 (tumor protein, translationally-controlled 1)
- NHERF2 (NHERF family PDZ scaffold protein 2)
- RPL18A (ribosomal protein L18a)
- RPS16 (ribosomal protein S16)
- NFKBIA (NFKB inhibitor alpha)
- H3-3B (H3.3 histone B)
- RPL37 (ribosomal protein L37)
- ZFP36 (ZFP36 zinc finger CCCH-type)
- RPS15A (ribosomal protein S15a)
- MGP (matrix Gla protein)
- MT-ND2 (mitochondrially encoded NADH dehydrogenase 2)
- HLA-B (major histocompatibility complex, class I, B)
- RPL12 (ribosomal protein L12)
- DEPP1 (DEPP autophagy regulator 1)
- MT-CYB (mitochondrially encoded cytochrome b)
- HSP90AA1 (heat shock protein 90 alpha family class A member 1)
- RPL7A (ribosomal protein L7a)
- RPL41 (ribosomal protein L41)
- FAU (FAU ubiquitin like and ribosomal protein S30 fusion)
- RPS18 (ribosomal protein S18)
- RPL21 (ribosomal protein L21)
- IGFBP3 (insulin like growth factor binding protein 3)
- JUND (JunD proto-oncogene, AP-1 transcription factor subunit)
- MT-ATP6 (mitochondrially encoded ATP synthase 6)
- FTH1 (ferritin heavy chain 1)
- SRGN (serglycin)
- RPS8 (ribosomal protein S8)
- RPS21 (ribosomal protein S21)
- PTMA (prothymosin alpha)
- MT-ND4 (mitochondrially encoded NADH dehydrogenase 4)
- HLA-A (major histocompatibility complex, class I, A)
- ITM2B (integral membrane protein 2B)
- TMSB4X (thymosin beta 4 X-linked)
- RPL18 (ribosomal protein L18)
- PECAM1 (platelet and endothelial cell adhesion molecule 1)
- EIF1 (eukaryotic translation initiation factor 1)
- FTL (ferritin light chain)
- RPL30 (ribosomal protein L30)
- MT-ND5 (mitochondrially encoded NADH dehydrogenase 5)
- RPS23 (ribosomal protein S23)
- EEF1A1 (eukaryotic translation elongation factor 1 alpha 1)
- RPS29 (ribosomal protein S29)
- RPS15 (ribosomal protein S15)
- RPLP2 (ribosomal protein lateral stalk subunit P2)
- CAV1 (caveolin 1)
- MT-CO1 (mitochondrially encoded cytochrome c oxidase I)
- HLA-E (major histocompatibility complex, class I, E)
- RPL9 (ribosomal protein L9)
- RPL8 (ribosomal protein L8)
- GSN (gelsolin)
- SRP14 (signal recognition particle 14)
- EPAS1 (endothelial PAS domain protein 1)
- RPL34 (ribosomal protein L34)
- SOCS3 (suppressor of cytokine signaling 3)
- RPS19 (ribosomal protein S19)
- RPS11 (ribosomal protein S11)
- RPS27 (ribosomal protein S27)
- RPL13A (ribosomal protein L13a)
- RPL19 (ribosomal protein L19)
- KLF2 (KLF transcription factor 2)
- RPL11 (ribosomal protein L11)
- RPL37A (ribosomal protein L37a)
- IFITM3 (interferon induced transmembrane protein 3)
- A2M (alpha-2-macroglobulin)
- MT-ND1 (mitochondrially encoded NADH dehydrogenase 1)
- RPL35A (ribosomal protein L35a)
- RPS27A (ribosomal protein S27a)
- SPARCL1 (SPARC like 1)
- RPS20 (ribosomal protein S20)
- CLDN5 (claudin 5)
- MT-CO3 (mitochondrially encoded cytochrome c oxidase III)
- RPS2 (ribosomal protein S2)
- RPL39 (ribosomal protein L39)
- B2M (beta-2-microglobulin)
- TIMP3 (TIMP metallopeptidase inhibitor 3)
- TMSB10 (thymosin beta 10)
- RPL28 (ribosomal protein L28)
- RPL3 (ribosomal protein L3)
- RPS9 (ribosomal protein S9)
- RPS28 (ribosomal protein S28)
- RPL32 (ribosomal protein L32)
- MT-ND3 (mitochondrially encoded NADH dehydrogenase 3)
- RPS6 (ribosomal protein S6)

Set: Tongue-endothelial Cell Of Artery
